UNC45B (Homo sapiens): relations recorded in curated interaction databases

UNC45B interacts with AHSA1 (IntAct/BioGRID) [PMID 25036637]; APRT (BioGRID) [PMID 33961781]; BRD8 (BioGRID) [PMID 33961781]; CFTR (IntAct) [PMID 35156780]; CLEC4G (BioGRID) [PMID 33961781]; CTCFL (IntAct) [PMID 25036637]; DHTKD1 (BioGRID) [PMID 33961781]; ERBB2 (IntAct) [PMID 25036637]; GRIA1 (BioGRID) [PMID 33961781]; HSP90AA1 (IntAct/BioGRID) [PMID 25036637, 33961781]; HSP90AA5P (BioGRID) [PMID 33961781]; HSP90AB1 (IntAct/BioGRID) [PMID 25036637, 33961781]; HSP90AB3P (BioGRID) [PMID 33961781]; HSP90AB4P (BioGRID) [PMID 33961781]; HSPA2 (IntAct) [PMID 25036637]; ILF3 (BioGRID) [PMID 22751105]; IPO11 (BioGRID) [PMID 33961781]; MTFMT (BioGRID) [PMID 33961781]; OR5M8 (BioGRID) [PMID 33961781]; PHKA1 (BioGRID) [PMID 33961781]; PSMC2 (IntAct) [PMID 25036637]; PWP2 (BioGRID) [PMID 33961781]; STUB1 (BioGRID) [PMID 34057440]; ZFP36L2 (BioGRID) [PMID 29449217].